microRNA set: GAGGUUA
Species: Homo sapiens
Database: miEAA, miRBase Seed family mature

microRNAs (1):
hsa-miR-655-5p
